Transcription factor: ZNF787 (zinc finger protein 787)
Species: Homo sapiens
Database: ChEA3 tissue library, innate immunity
Content: genes co-expressed with the factor in samples of this tissue

Co-expressed genes (300):
EFHD2, TMEM259, ZNF598, SLC66A2, EML3, DUS1L, PPP1R12C, ADRM1, MMP24OS, SCAF1, FIZ1, NFKBIB, ARHGDIA, R3HDM4, RALY, METRNL, AP5Z1, RILP, HDAC10, IKBKG, ZNF865, PPP4C, CTU1, ANAPC2, SIRT6,
FBXL6, KLF16, REXO1, UBE2M, TMUB1, PPP1R35, DPP7, CPTP, LMF2, URM1, SLC52A2, ARL8A, MBD3, PPAN, ZNF513, MED15, SMG9, E4F1, RBM42, HSF1, CTDP1, ZNF668, UBE2J2, MAP3K11, SPI1,
ADAT3, HGS, C11orf68, SNF8, PRR22, CAPNS1, RHBDD3, EMD, CH507-9B2.9, EMC10, UBALD2, HPS6, MAFK, ATG4D, TPRA1, MAP2K2, ORAI1, EMP3, ZNF579, MCRIP2, PUS1, DGAT1, CAPN15, ALYREF, ZBTB45,
NFKBIE, RAB1B, PPP2R2D, FO538757.1, CHMP4B, ATAD3B, SGTA, GNA15, SPHK1, SDF4, NAA60, BAX, CEBPB, RFNG, RAB35, ZNF784, WASHC1, RNF126, PARVB, SART1, CYBA, ARAF, DOHH, UBALD1, MPDU1,
GFER, SPNS1, SELENOO, DRAP1, RING1, SERTAD1, JMJD8, STX4, GNPTG, ABHD17A, MRPS2, KCNN4, UBA52, OGFR, ZNF628, TOM1, FOSL1, IRAK1, VPS18, ZNF580, PRCC, DHX34, CFAP410, ZGPAT, ARHGAP4,
RP1-228P16.1, MOB2, CISD3, CDK9, CLASRP, ADAP1, ZFYVE28, VAV1, CLEC11A, C8orf82, SLC39A13, NACC1, PWWP2B, IDUA, LRFN4, GNB2, NOC4L, BCL7B, RANBP3, ZFPM1, E2F4, TSC22D4, RPUSD1, STX5, AUP1,
SLC66A1, TEPSIN, RRP36, IRF2BP1, ELMO3, ZACN, SHARPIN, RELB, EME2, RP11-134F2.8, OTUD5, AC110615.1, PHRF1, PSMC1, MSRA, TNIP2, EGLN2, ELL, DCAF15, TMEM115, SLC10A3, CHCHD10, WASH6P, RP11-2C24.9, MYDGF,
GET3, NPC2, PRR14, HOMER3, EVA1B, CCNQ, VKORC1, UBE2S, SERF2, VAC14, NINJ1, SNX8, GTPBP6, BTBD6, WASH3P, PLEKHO1, KXD1, ARFGAP1, RGS10, LENG1, MAP1S, FXYD5, C18ORF21, SERTAD3, COL23A1,
MZT2B, INO80B-WBP1, CST3, XAB2, TJAP1, ABCD1, INF2, GPATCH3, CDC37, MEPCE, FERMT3, LEMD2, SLC4A2, ATOSB, RHOT2, ASPSCR1, CLN6, FBRS, CTD-2192J16.22, CHMP6, NENF, RHOG, SEMA6B, DNAJB12, FPGS,
PLEKHM2, GMIP, WBP2, SDHAF2, B3GAT3, GMEB2, C8orf58, TNFRSF14, TSPAN4, AP2S1, MRPL41, MATK, TMEM51, MAP2K7, RRP1, CACTIN, THOC6, DUSP23, TRAPPC1, INO80E, CORO7, BBLN, CTSZ, BOP1, TRIP6,
LGALS1, CCDC124, SH3GL1, PBDC1, DVL1, BRI3, FASTK, TNFRSF1A, ROM1, SAP30BP, CIAO2B, MROH1, AC104534.3, NELFB, TOR4A, SH2B2, SLC49A3, COPE, STK40, UNC93B1, CCDC9, NR1H2, SIPA1, ATP6V0C, PPRC1,
PES1, BCL3, CENPB, METTL1, KCMF1, COMMD7, CD151, ATF5, GAK, HDAC11, COMMD5, TESK1, CDC34, HLX, GLI4, RAB4B, LIN37, PPP1R37, GPSM3, POLR2L, NAPA, SLC43A3, SF3A2, WASH2P, ZNF707
